extracellular matrix disassembly
Macaca mulatta, Gene Ontology annotations

A process that results in the breakdown of the extracellular matrix.

Identifier: GO:0022617
Parent terms: is a cellular component disassembly; is a extracellular matrix organization
Child terms with annotated genes: basement membrane disassembly (3); biofilm matrix disassembly (1)
Aspect: biological process
Evidence codes: IBA biological aspect of ancestor; IEA electronic annotation

Genes annotated directly (2):
- KLK4 (kallikrein related peptidase 4): involved in, IBA
- KLK5 (kallikrein related peptidase 5): involved in, IBA

Genes annotated directly: involved in, IEA (14):
ADAMTS15, ADAMTS5, CMA1, CTSK, CTSS, EXOC8, FLOT1, KIF9, LAMC1, MMP13, MMP2, MMP9, NOXO1, SH3PXD2B

Further genes annotated to more specific terms (2):
- CTSG (cathepsin G)
- HPN (hepsin)
